Relations of Homo sapiens TEAD4 in curated interaction databases, through Pathway Commons

TEAD4 interacts with ACTA2 (BioGRID) [PMID 33961781]; AMOTL1 (BioGRID) [PMID 26186194]; CCDC125 (IntAct/BioGRID) [PMID 32296183]; CCDC172 (IntAct/BioGRID) [PMID 25416956, 26871637]; CCDC85B (IntAct/BioGRID/HPRD) [PMID 16189514]; CCNDBP1 (BioGRID) [PMID 25416956]; CDR2 (IntAct/BioGRID) [PMID 32296183]; CEP55 (IntAct/BioGRID) [PMID 21516116, 25416956, 31515488, 32296183]; CEP70 (BioGRID) [PMID 25416956, 26871637]; CRYAA (BioGRID) [PMID 24453475]; CTBP1 (BioGRID) [PMID 27107012]; CTNNB1 (BioGRID) [PMID 33643786]; DLG3 (IntAct/BioGRID) [PMID 26186194, 28514442, 33961781]; DYDC1 (IntAct/BioGRID) [PMID 32296183]; EXOC3-AS1 (BioGRID) [PMID 27107012]; FBXO7 (BioGRID) [PMID 27503909]; FN1 (IntAct/BioGRID) [PMID 26186194, 28514442, 33961781]; GNB1L (BioGRID) [PMID 26186194]; GOLGA2 (IntAct/BioGRID) [PMID 25416956, 26871637, 32296183]; GOLGA6L9 (IntAct/BioGRID) [PMID 32296183]; H1-3 (BioGRID) [PMID 33961781]; HAUS1 (IntAct/BioGRID) [PMID 32296183]; HNRNPH1 (BioGRID) [PMID 26760575]; HOMEZ (IntAct/BioGRID) [PMID 26871637, 32296183]; INCA1 (IntAct/BioGRID) [PMID 32296183].
TEAD4 interacts with KIAA0753 (BioGRID) [PMID 25416956]; KRT27 (IntAct/BioGRID) [PMID 32296183]; KRT31 (IntAct/BioGRID) [PMID 32296183]; KRT40 (IntAct/BioGRID) [PMID 26871637, 32296183]; KRTAP10-3 (BioGRID) [PMID 26871637]; LDOC1 (IntAct/BioGRID) [PMID 32296183]; LMNA (BioGRID) [PMID 32344865]; LYPLA1 (IntAct/BioGRID) [PMID 26186194, 28514442]; LZTS2 (IntAct/BioGRID) [PMID 25416956, 32296183]; MDFI (BioGRID) [PMID 26871637]; MTUS2 (IntAct/BioGRID) [PMID 26871637, 30886144, 32296183]; MYH7 (HPRD) [PMID 12861002]; NCOR1 (BioGRID) [PMID 25670202]; NFKB1 (BioGRID) [PMID 24213609]; NUTM1 (BioGRID) [PMID 32296183]; PARN (IntAct/BioGRID) [PMID 26186194, 28514442, 33961781]; PDE4DIP (BioGRID) [PMID 21516116]; PFKM (BioGRID) [PMID 25796446]; PNMA1 (IntAct/BioGRID) [PMID 25416956, 26871637, 27107012]; PRDM14 (IntAct/BioGRID) [PMID 32296183]; PRKAR1B (IntAct/BioGRID) [PMID 32296183]; RABGEF1 (BioGRID) [PMID 25416956]; RASSF10 (IntAct/BioGRID) [PMID 32296183]; RELA (BioGRID) [PMID 24213609]; RUNDC3A (IntAct/BioGRID) [PMID 26871637].
TEAD4 interacts with RUNX1 (IntAct/BioGRID) [PMID 32296183]; SAT1 (IntAct/BioGRID) [PMID 32296183]; SESTD1 (IntAct/BioGRID) [PMID 32296183]; SKI (BioGRID) [PMID 25670202]; SNX6 (IntAct/BioGRID) [PMID 26186194, 28514442]; SORBS3 (IntAct/BioGRID) [PMID 32296183]; SSX2IP (BioGRID) [PMID 25416956, 26871637]; TEAD1 (IntAct/BioGRID) [PMID 26186194, 28514442, 33961781]; TEAD2 (IntAct/BioGRID) [PMID 26186194, 28514442, 33961781]; TLE5 (IntAct/BioGRID) [PMID 32296183]; TRAF1 (IntAct/BioGRID) [PMID 25416956, 26871637, 32296183]; TRIM27 (IntAct/BioGRID) [PMID 25416956, 26871637, 32296183, 33993634]; TRIM54 (IntAct/BioGRID) [PMID 32296183]; VASP (IntAct/BioGRID) [PMID 26186194, 28514442, 33961781]; VGLL1 (IntAct/BioGRID/HPRD) [PMID 10518497, 32296183]; VGLL3 (IntAct/BioGRID) [PMID 32296183]; VGLL4 (IntAct/BioGRID) [PMID 24525233, 26186194, 28514442, 31559693, 33961781]; VPS52 (IntAct/BioGRID) [PMID 25416956, 26871637]; VTA1 (IntAct/BioGRID) [PMID 26186194, 28514442, 32296183]; WWTR1 (IntAct/BioGRID/HPRD) [PMID 16189514, 20972459, 25670202, 26116754, 26186194, 28514442 and 5 more]; YAP1 (IntAct/DIP/BioGRID/HPRD) [PMID 11358867, 24525233, 25751139, 25751140, 25796446, 26186194 and 9 more].